Organism: Homo sapiens
Source: Gene Ontology annotations
Aspect: biological process
Evidence codes: IDA direct assay

Genes annotated directly (1):
- BMP4 (bone morphogenetic protein 4): involved in, IDA PMID:12141440

GO term: negative regulation of glomerulus development
Any process that decreases the rate, frequency or extent of glomerulus development, the progression of the glomerulus over time from its initial formation until its mature state. The glomerulus is a capillary tuft surrounded by Bowman's capsule in nephrons of the vertebrate kidney.
Identifier: GO:0090194
Parent terms: is a negative regulation of kidney development; is a regulation of glomerulus development
Regulates: negatively regulates glomerulus development
